SNHG16 (small nucleolar RNA host gene 16)
Homo sapiens, LncTarD

Positively regulated targets (35):
- E2F5 (E2F transcription factor 5): Breast cancer, ceRNA(miR-98), cell migration(+); PMID 28232182
- p62: Hepatocellular carcinoma, ceRNA(miR-17-5p), cell proliferation(+);cell migration(+);cell invasion(+);apoptosis process(-);cancer progression(+);cell cycle(+);PI3K/AKT/mTOR signaling pathway(+);NF-kB signa; Hepatocellular carcinoma, ceRNA(miR-17-5p), cell proliferation(+);cell migration(+);cell invasion(+);apoptosis process(-); PMID 31256427
- CCL5 (C-C motif chemokine ligand 5): Acute pneumonia, ceRNA(miR-146a-5p), inflammatory response(+);apoptosis process(+); PMID 31071307
- TIMP3 (TIMP metallopeptidase inhibitor 3): Urinary bladder cancer, ceRNA(miR-175p), cell proliferation(+);cell metastasis(+); PMID 31026378
- PIK3CA (phosphatidylinositol-4,5-bisphosphate 3-kinase catalytic subunit alpha): Multiple myeloma, ceRNA(miR-342-3p), cell proliferation(+); PMID 32025219
- NFAT5 (nuclear factor of activated T cells 5): Laryngeal squamous cell carcinoma, ceRNA(miR-140-5p), cell proliferation(+);cell migration(+);WNT/beta-catenin signaling pathway(+); PMID 34911016
- NOVA: Osteosarcoma, ceRNA(miR-146a-5p), cell proliferation(+);cell migration(+); PMID 30657551
- IGF2 (insulin like growth factor 2): Pneumonia, ceRNA(miR-370-3p), cell viability(-);apoptosis process(+);inflammatory response(+); PMID 31841752
- ZEB1 (zinc finger E-box binding homeobox 1): Osteosarcoma, ceRNA(miR-205), cell proliferation(+); Esophagus squamous cell carcinoma, ceRNA(miR-140-5p), cell proliferation(+);cell migration(+);epithelial to mesenchymal transition(+); PMID 30453308, 29416674, 30223861
- p-AKT: Multiple myeloma, ceRNA(miR-342-3p), cell proliferation(+); PMID 32025219
- BCL9 (BCL9 transcription coactivator): Osteosarcoma, ceRNA(miR-1301), cell proliferation(+);cell migration(+);cell invasion(+); PMID 30909141
- HDAC2 (histone deacetylase 2): Hepatocellular carcinoma, ceRNA(miR-490-3p), cancer progression(+);; PMID 31636472
- HOXA7 (homeobox A7): Neuroblastoma, ceRNA(miR-128-3p), cancer progression(+);cell proliferation(+);cell migration(+);cell invasion(+);apoptosis process(-); Neuroblastoma, ceRNA(miR-128-3p), cell proliferation(+);cell migration(+);cell invasion(+);apoptosis process(-); PMID 31919621
- ATG4B (autophagy related 4B cysteine peptidase): Osteosarcoma, ceRNA(miR-16), cell invasion(+);chemoresistance(+);cell growth(+);cell migration(+); PMID 31427084
- SMAD2 (SMAD family member 2): Atherosclerosis, ceRNA(miR-205), cell proliferation(+);cell migration(+); PMID 31441592
- SUSD2 (sushi domain containing 2): Pneumonia, ceRNA(miR-141-3p), apoptosis process(+);cell autophagy(+);inflammatory response(+);cell proliferation(-); PMID 33836533
- E2F1 (E2F transcription factor 1): Malignant glioma, ceRNA(miR-20a-5p), tumorigenesis(+); PMID 29685003
- HMGB1 (high mobility group box 1): Pancreatic cancer, ceRNA(miR-218-5p), cell proliferation(+);cell invasion(+);cell migration(+); Pancreatic cancer, ceRNA(miR-218-5p), tumor growth(+);cell proliferation(+);cell migration(+);cell invasion(+); PMID 30981105
- BMP7 (bone morphogenetic protein 7): Osteoporosis, ceRNA(miR-485-5p), cell differentiation(+); PMID 33179372
- CCND1 (cyclin D1): Kidney disease, ceRNA(miR-141-3p), cell proliferation(+);cell cycle(+);apoptosis process(-);fibrotic(+); Multiple myeloma, ceRNA(miR-342-3p), cell proliferation(+); PMID 32504027, 32025219
- PARP9 (poly(ADP-ribose) polymerase family member 9): Cervical cancer, transcriptional regulation, tumorigenesis(+); Cervical cancer, transcriptional regulation, tumorigenesis(+);cell proliferation(+);cell invasion(+); PMID 31774223
- LIMK1 (LIM domain kinase 1): Cerebral ischemia-reperfusion injury, ceRNA(miR-106b-5p), cell injury(-);cell survival(+);apoptosis process(-); PMID 32407850
- PIM1 (Pim-1 proto-oncogene, serine/threonine kinase): Diffuse large b-cell lymphoma, ceRNA(miR-497-5p), cell proliferation(+);apoptosis process(-);cell cycle(+);tumor growth(+); Diffuse large b-cell lymphoma, ceRNA(miR-497-5p), cell proliferation(+);apoptosis process(-);cell cycle(+);cell growth(+); PMID 31483572
- EGFR (epidermal growth factor receptor): Malignant glioma, ceRNA(miR-373), tumorigenesis(+);PI3K/AKT signaling pathway(+);cell proliferation(+);cell invasion(+); PMID 31226483
- PRMT5 (protein arginine methyltransferase 5): Malignant glioma, ceRNA(miR-4518), oncogenic role(+); PMID 29529599
- BCL2 (BCL2 apoptosis regulator): Ischemic stroke, interact with miR, apoptosis process(-); Multiple myeloma, ceRNA(miR-342-3p), cell proliferation(+); PMID 32945414, 32025219
- FGF19 (fibroblast growth factor 19): Hepatocellular carcinoma, ceRNA(miR-302a-3p), cell proliferation(+); PMID 30784284
- IRAK1 (interleukin 1 receptor associated kinase 1): Diabetic retinopathy, ceRNA(miR-146a-5p), cell proliferation(+);cell migration(+);angiogenesis(+);NF-kB signaling pathway(+);PI3K/AKT signaling pathway(+); PMID 33898104
- SREBF2 (sterol regulatory element binding transcription factor 2): Pancreatic cancer, ceRNA(miR-195), cell proliferation(+);cell migration(+);cell invasion(+);hepatic lipid homeostasis(+); Pancreatic cancer, ceRNA(miR-195), cell proliferation(+);cell migration(+);cell invasion(+); PMID 31664866
- NRP1 (neuropilin 1): Gastric cancer, ceRNA(miR-628), cell proliferation(+);cell migration(+);cell invasion(+);apoptosis process(-); PMID 31447585
- Cyclin D1: Multiple myeloma, ceRNA(miR-342-3p), cell proliferation(+); PMID 32025219
- RRM2 (ribonucleotide reductase regulatory subunit M2): Breast cancer, ceRNA(miR-30a), cell proliferation(+);cell invasion(+); PMID 32122142
- MUC5AC (mucin 5AC, oligomeric mucus/gel-forming): Non-small cell lung cancer, ceRNA(miR-146a), cancer progression(+);prognosis; PMID 30287374
- CCL2 (C-C motif chemokine ligand 2): Colorectal cancer, ceRNA(miR-124-3p), cell proliferation(+);cell migration(+);cell invasion(+);epithelial to mesenchymal transition(+); PMID 32859986
- VEGFA (vascular endothelial growth factor A): Lung cancer, ceRNA(miR-520), cell proliferation(+);cell invasion(+);cell migration(+); PMID 33015794

Negatively regulated targets (16):
- BAX (BCL2 associated X, apoptosis regulator): Multiple myeloma, ceRNA(miR-342-3p), cell proliferation(+); PMID 32025219
- DKK3 (dickkopf Wnt signaling pathway inhibitor 3): Gastric cancer, epithelial to mesenchymal transition(+);WNT/beta-catenin signaling pathway(+); Gastric cancer, cell invasion(+);epithelial to mesenchymal transition(+); PMID 31561329
- Foxa3a: Multiple myeloma, ceRNA(miR-342-3p), cell proliferation(+); PMID 32025219
- hsa-miR-186-5p: Cardiac cytotoxicity, sponge, cytotoxicity(-); PMID 32968636
- IL10 (interleukin 10): Myasthenia gravis, ceRNA(miR-let-7c-5p), cell proliferation(+); PMID 34907261
- miR-124-3p: Acute lymphocytic leukemia, epigenetic regulation;sponge, tumor-suppressive function(+); PMID 30380185
- miR-1285-3p: Osteosarcoma, sponge, prognosis;cell proliferation(+);cell invasion(+);cell migration(+);apoptosis process(-); PMID 33823834
- miR-140-5p: Retinoblastoma, sponge, cancer progression(+);cell proliferation(+);colony formation(+);apoptosis process(-);tumorigenesis(+); Retinoblastoma, sponge, tumor growth(+);cell proliferation(+);apoptosis process(-);colony formation(+); PMID 31234025
- miR-17-5p: Atherosclerosis, sponge, cell proliferation(+);inflammatory response(+);NF-kB signaling pathway(+); PMID 31646601
- miR-200a-3p: Colorectal cancer, sponge, cell proliferation(+);cell invasion(+);cell migration(+);cell growth(+); PMID 30962265
- miR-218-5p: Colorectal cancer, transcriptional regulation, tumor growth(+);cell proliferation(+);cell migration(+);cell invasion(+); PMID 30962265
- miR-342-3p: Multiple myeloma, sponge, cell proliferation(+); PMID 32025219
- miR-384: Hepatocellular carcinoma, sponge, cell proliferation(+);cell growth(+);chemoresistance(+); PMID 30573973
- miR-98-5p: Osteosarcoma, sponge, apoptosis process(-);cell proliferation(+);cell migration(+);cell invasion(+);cell cycle(+); Osteosarcoma, sponge, cell proliferation(+);cell migration(+);cell invasion(+);cell cycle(+);apoptosis process(-); PMID 30923843
- MIR195 (microRNA 195): Hepatocellular carcinoma, sponge, cell proliferation(+);cell invasion(+);tumorigenesis(+); PMID 31306653
- MIR340 (microRNA 340): Osteosarcoma, sponge, cell invasion(+);cell migration(+); PMID 30726150

Targets, other relation (2):
- SPI1 (Spi-1 proto-oncogene): Cervical cancer, interact with protein, tumorigenesis(+); PMID 31774223
- TLR7 (toll like receptor 7): Malignant glioma, MyD88/NF-kB/c-Myc signaling pathway(+);prognosis; PMID 34134771
